Wernicke Area
Homo sapiens, Enrichr library PhenGenI Association 2021

Set type: genes mapped to variants associated with a trait
Resource: https://www.ncbi.nlm.nih.gov/gap/phegeni

Genes (11):
LINC00841, AKIRIN2, UNGP1, CXCL12, MED30, SLC30A8, RPL35P7, HNRNPA1L3, SPACA1, RPL35P9, LINC01583
